Organism: Homo sapiens
Source: Enrichr library Rummagene signatures
Set type: gene sets mined from supplementary tables of open-access papers
Resource: https://rummagene.com/

Labelled down (1036):
LRRC15, PTP4A1, LIN7B, N4BP2, RIMS3, CAMTA1, CLCN4, RHD, SERAC1, CAMKK1, MXI1, STARD13, COL1A2, CSRNP1, KCNE3, AADAC, ATG9B, MB21D2, ZNF469, NRBF2, CXCL5, EIF4EBP3, KLF11, CCDC74A, UCN,
SPRN, ULK1, GPR146, C1GALT1, ZNF569, JUNB, CES4A, AXL, HOXA3, ABHD8, DRAM1, DRC10, TNFRSF10D, PPL, MBOAT7, SLC39A10, TAF5, GXYLT2, RAB33B, ADGRD1, RAI14, FBXO44, CDH2, IFT22, CFI,
GRIA3, SLC9B1, SPOCK2, MAPK13, VWA1, GPR157, PFKFB4, FAM162A, EGR2, SCRG1, IER5L, CLSTN3, TMEM132A, ATP2A3, OBSCN, ST6GALNAC3, ST3GAL5, FJX1, GPT2, ZNF136, DACT1, MASP1, NEDD4L, IL33, DAPK1,
VSTM4, PAPOLG, TYW1, ZSWIM4, SEMA4D, CACNA2D2, RDH10, DXO, STAMBPL1, VEGFA, SLC2A5, ADCY4, SFRP2, IQCN, LRRC17, CIB2, CH25H, TMEM240, GADD45G, ZNG1E, RAET1E, MYL6B, RORA, SLC6A8, BRCA2,
ANKRD37, SEL1L3, CADM4, TNXB, SHANK2, QPRT, ATP6V1E2, CRABP2, LOXL3, PMS2, MFAP4, NKAIN1, IL1RAP, GDNF, PRSS53, VASH2, PITX2, ARHGAP33, AK4, ST3GAL6, H2AC4, CRACD, CLCF1, ANKRD11, NPY4R2,
TRIB3, THBS4, SH2B3, GAB2, RELL1, XAF1, FOXD1, PRTG, CHRDL2, SLC26A11, CCDC138, KCNG1, RNF212, SEPTIN6, AFF2, PHF21A, SYNJ2, KCNMA1, PDE7B, MNMIP1, IER3, LOXL2, NGF, RWDD2A, AZIN2,
MBTD1, TGM1, WNT4, BAG2, FOXP1, EPHB4, SNX18, PTPRH, TPBG, ACER2, NXPH4, TRIM39, PSD, CMPK2, BMPER, KCNK15, ERG, PTPRN, PACSIN3, SALL4, SEMA3D, DCHS1, DCHS2, E2F7, SHMT2,
CFB, RBM14, DAB2, PFKP, INHBE, SYN1, SLC2A3, RHBDD2, ITGB3BP, RAPGEFL1, SLC3A2, ANGPTL2, CHIC2, TRPS1, RAB36, SAMD14, GDF10, SGK1, SERPINE2, SLC1A3, METRNL, STAC, CTXN1, TLL1, PSG8,
NCALD, KIRREL3, BNIP3, SIAH2, LRRC37B, WDR90, DDIT3, RPS6KA6, NEK7, UNC13D, IGF1R, ZNG1F, FLRT1, RNF180, CEACAM1, NCAM2, ARL4C, CABLES2, ARHGAP20, EIF4EBP1, PCDH1, TSHZ2, IL1R1, ZNG1C, SOCS5,
IFT88, SLC25A14, FER1L6, TGFBR1, RARRES2, FOXO4, CCDC30, FRMPD1, PCSK6, CPXM2, ARHGEF2, NTN4, PALM, SH2D4A, VCPKMT, ACVR2B, HAS2, PLAUR, ATF4, EPS8L2, TNS4, LRTOMT, TCAF2, FAM229A, NAB1,
SOX9, BMP6, PSG9, ATXN1, SH2B2, PRKCH, RNF2, FOXQ1, LIMS1, COXFA4L2, ZNF521, LTB4R2, TNFRSF10B, TENM2, PYCR1, GJD3, JMY, CPXM1, PCDHGB7, GLDN, LMO4, DENND6B, MCF2L, VDR, GAS7,
TCAF2C, BRPF3, GPC2, NSD2, LRRC32, SIX4, SLC2A14, PTGIS, SHC2, MINAR1, ARL5B, SHB, TNFRSF12A, TBL1Y, CHRD, DENND1B, COL2A1, EFHC1, PRAG1, ANKRD29, HOXC4, PGK1, SYNE1, FOXO3, ADRA2B,
ARSI, FLNC, PMAIP1, B4GALT1, GALNT12, TMEM91, SIX1, RTN4RL2, PDK1, GSTM3, HUNK, CD70, PTGS2, POSTN, TMEM268, LRRC75B, RBPMS2, CCL13, KCNMB4, SLC43A3, JAM2, TMEM92, PSG7, DTNB, SCAI,
PGM2L1, TEX30, TCP11L2, MTUS1, TGFB1, BICC1, POC5, KRT81, COL1A1, KSR1, LRRC37A3, DAAM1, CEBPG, SLC12A8, CXCL12, KCNC3, PSG4, SPATS2L, UGCG, ELN, MAPK8IP1, DCBLD1, FBN1, CPA4, DCAF12L1,
SFRP1, MSANTD3, TUBD1, KLHDC7B, KLC4, GLT8D2, KDM3A, BCL3, AP3B2, TLCD3A, SERP2, RASD2, SP4, ISYNA1, IL7, TBL1X, ZSWIM5, MOCOS, TMEM176B, KLHL17, TUBB2B, PSIP1, MMP16, HHAT, CHAC1,
LIPC, FLRT3, FAM20A, NR3C1, FAM227B, GTF2IRD2, MEGF6, HMCN1, STAG3, TNIK, TMEM25, NANOS3, NREP, FHOD3, MAMDC4, PLAT, ELL, HOMER1, NTM, NXN, TUBB3, SLC6A9, SNAPC1, CAP2, AHR,
TET3, SMURF2, PRSS27, ASNS, SLIT2, AJUBA, ZNF853, FAM171A2, CD14, BTBD19, CA5B, ADAMTS14, COL15A1, RNF122, BRSK1, HMOX1, RHCE, FNDC1, ZFPM1, NAV1, EPHB3, PVR, GTPBP2, TMEM267, FGF9,
GAB4, RAB11FIP4, INSYN2B, CCDC40, TARS1, SMPDL3A, TMEM88, NFATC4, ZNF670, ABL1, TET2, POU6F1, RAB27A, ASB1, DDIT4, ADORA1, RBM47, UBAP1L, ENO1, SCMH1, ADGRB2, TYW5, ABCA9, MYO15A, MAPK7,
ARRDC3, FBXO36, CAVIN3, PLAU, PTPN13, PCDHAC2, DMGDH, RNASEK, TGFB2, PITPNM3, SAXO6, CXCL6, THBD, RARA, CBLN3, RAET1G, DENND5B, GJA1, P3H2, ZNG1A, HINT3, SALL2, TNFSF10, PTTG1IP, GNB3,
BDKRB1, PIM1, PELI2, PSG1, KLF10, BDNF, PURG, MYOCD, GJC2, STMN3, SLC4A8, CPZ, SPDL1, ADM2, ANKZF1, GALNT13, PLXNA1, NAALADL2, CDH24, SYBU, CTTNBP2, CEACAM19, GDPD3, TSPAN11, MDK,
CARS1, TUFT1, MYOM2, MN1, NTNG1, LONP1, ANGPTL4, ENPP2, WNT2, CEACAM5, ECM2, VMO1, LZTFL1, RGS11, DAB2IP, GALNT18, IPMK, EPHA2, PIK3R2, RASGRP1, CDK14, TTC7A, ZP3, RIN3, BLTP3A,
TMEM121, IRF1, ELMO3, SERPINE1, CARHSP1, TIAM1, COL5A1, TSPAN5, SUSD3, ADCY7, OSMR, PELI1, COL3A1, SYT15B, FMNL1, KLHL5, BACH1, FAIM2, FZD7, FANK1, ADORA2B, CCL28, NR1D2, PLIN2, PXK,
OLFM2, PARPBP, ZNF667, H2BC13, YARS1, LURAP1L, DNM1, SLC16A3, DPYSL3, FAM227A, NMB, RHPN2, RAB43, ITIH5, ID2, ATP7A, ASPHD2, NR1D1, COLQ, EGFL6, GFPT2, POLN, ADAM12, TMEM255A, LIPG,
SLC38A5, MTHFD2, CRY2, ERN1, KRT8, SLC1A4, SNX9, ZMAT4, TPST1, DYRK2, BHLHE40, IRF7, KRT7, PREX1, ZNG1B, CFAP53, MAPK11, CSTA, MYO1B, COX19, SLIT3, STC2, PEAR1, ITGB4, TYW1B,
CILP2, RAET1L, SLC4A3, CHDH, COL16A1, CTTNBP2NL, PDGFA, PRICKLE1, HMBOX1, PER2, ZFPM2, CAMK4, KIF26B, PSAT1, PTGES, ZNF419, LPCAT2, IL20RB, ZNF426, RBM14-RBM4, B4GALNT4, SHISAL1, KCNH1, ASS1, CBARP,
BCL7A, TET1, TRMT10A, LTBP2, SLC22A15, HEG1, PDK3, P4HA3, HSPA13, ZNF773, RSPH9, NEK11, SFRP4, PLSCR3, ITGA11, IGF1, CCDC171, AFAP1, ARHGAP4, FBXO5, GNPTAB, DZIP1L, PTK7, TRIB1, INSYN2A,
MFAP2, CNTN3, NPY4R, YJEFN3, SOCS3, SIPA1L2, PLEKHG1, SLC7A5, CCL11, STK32B, SHANK1, DCAF12L2, POPDC2, RHPN2P1, AK4P3, KDM5B, EBF4, PARP8, PMEPA1, NPAS2, CXCL16, MKX, INA, PHGDH, RPS6KA1,
BPIFB4, ANO7, GPR158, HIVEP2, XPOT, PSG6, CYP19A1, WDFY2, BNC2, TRO, KIF27, TOMT, ZMYND15, NOD1, SESN2, RASSF5, GATA6, GPC6, PTPRF, TNFRSF10C, TCEAL7, SEC14L2, KCTD16, LGR4, CCPG1,
PRPH2, TEF, RAB3B, TNNT3, RCC2, CREB5, SMO, SLC13A3, NRG1, IL4R, MUC1, MAGED2, PKIA, CCN4, MARS1, RIPK3, NHSL3, TSHZ3, NMI, SEPTIN5, IGSF3, KIAA1549L, GDF6, MSC, RNF24,
FIBIN, XBP1, PLK3, HIF1A, P4HA2, GRHL1, SRGAP1, KLF4, FLRT2, ARHGAP32, LANCL2, ACKR4, CDH11, SCAMP5, PAMR1, TPI1, LAMB2, LAMA1, TTYH3, CFAP119, CEACAM6, OGFOD2, ATF5, PACSIN2, FUT8,
ASAH2, GRPEL2, TRH, ALDH1L2, IL36R, GPX8, IL11, PIEZO2, STARD10, CCDC74B, DHX40, OTUD1, KIAA1958, ROGDI, PDZD4, EPSTI1, DBP, HILPDA, CSPG4, RUNX1, DHX32, ACKR3, CCN5, ZNF124, MEST,
ZNF292, TUBA4A, AVPI1, MMP2, LARP6, ADAMTS6, MCM7, UCHL1, ZNF281, PRSS12, OLFML1, PRKG2, LIF, LXN, PCK2, TMEM131L, TCEA1, GLI3, HOMER2, HERPUD1, PPFIA4, TNFSF9, CCL8, OCIAD2, CLIP1,
PI16, PIP5KL1, PTPRE, LRRC73, PEG10, CYFIP2, REN, PAQR5, ZSCAN2, FGF18, DPP4, ZDHHC14, TNFRSF10A, PANX2, SGPL1, PTS, DNAJC12, STAB1, COL5A2, CACNB4, FGF2, SCG2, HES1, KCNK2, WNT2B,
THBS2, PPP1R3C, ABCA8, SH3TC1, ALDH8A1, COL4A4, PTGFRN, TFPI2, CD55, ADAMTS10, SST, CDKN1A, GEM, SYNGR1, ADAM23, SLC29A4, BCAT1, NTRK3, FAM167A, NIM1K, WNT3, PDE4C, FRMPD4, STXBP6, EVA1A,
PRR15, TPD52L1, HYI, RHOF, FBLN7, MICAL2, KCNJ15, CORO2B, CSRP2, COLEC12, COL14A1, KDM6B, USP54, WARS1, H1-0, NT5DC2, NFATC1, ECEL1, GDF15, RUNX1T1, ARHGAP28, ARHGAP26, SYT15, SLC1A5, TACSTD2,
ZNF250, SLC7A11, P2RX6, RFLNB, RUNX2, DPYSL4, HBEGF, IGF2, BDKRB2, ADGRG1, PKM, BIN1, ARAP3, PSG3, LRRC37A, EEIG1, EFEMP1, SEPTIN11, PTER, WNT9A, FHL2, PSD3, FBXO25, RELB, FZD2,
KCND3, OSBPL3, ABCC9, VLDLR, CYP24A1, GPR161, SEMA5A, LACC1, APBA2, TXNDC5, PAFAH1B3, SPEF2, PRR19, PCSK5, CREB3L1, CCL2, SEMA3C, DDIT4L, SPON1, MTHFD1L, RTP4, TNXA, SLC39A14, SMOX, MAP3K1,
EDA2R, HAUS7, NCOR2, AMZ1, TNFRSF25, DRC3, FAM110B, RHOU, TSPAN2, EGLN1, S100A10, GAPDH, BEND7, KRT18, ENO2, PRR29, DLGAP1, TULP4, NINJ1, GLI1, SACK1G, SORCS2, TNFAIP2, MAIP1, PPP1R36,
NYNRIN, GABRE, MARCHF3, THAP2, ENOX1, P4HA1, DLG3, ANXA3, SCN8A, APLN, COL7A1, GAS1, CHSY1, CEACAM7, LIMA1, PDGFRL, TNFAIP6, PLOD2, EPHB2, IARS1, DHRS13, CPE, CA9, GTF2IRD2B, BACH2,
SYTL3, HGF, H2AC8, LRRC37A2, ZHX2, PRX, KIAA1549, APLP1, CLIC3, CMKLR2, SLC9A7, EFCAB11, SLC22A3, CAVIN4, MOV10L1, S1PR1, DOK3, SPAG4, IFRD1, HOXB3, PER3, ROBO1, NBEA, GARS1, SLC7A1,
DTWD1, FAM107B, BMF, RARRES1, BRINP1, SYNPO, IL21R, IL6, NEMP2, HRH1, UNC5B, CFAP44, CLGN, LSP1, PCMTD1, TBX19, AMOT, CCSAP, RAB42, LGI2, ELFN1, KIFC3, VIPR2, KCNE4, EGFL7,
H2BC5, NDNF, ALDH1A2, CIART, HR, YPEL4, KCND2, AKR1B1, TBX5, AARS1, LRP1

Gene list: PMC5042406-pone.0163318.s003.xlsx-Day 2 DEX DEGs Complete List-DAY 2 Down-regulated Gene List - DEX
Study: PMC5042406
